MYBL2
Homo sapiens, miEAA, NPInter mature

microRNAs (15):
hsa-miR-10b-3p, hsa-miR-1913, hsa-miR-302a-3p, hsa-miR-30a-3p, hsa-miR-30b-3p, hsa-miR-30c-1-3p, hsa-miR-30d-3p, hsa-miR-30e-3p, hsa-miR-3180-3p, hsa-miR-324-3p, hsa-miR-4330, hsa-miR-505-3p, hsa-miR-517-5p, hsa-miR-517c-3p, hsa-miR-580-3p
